Organism: Xenopus tropicalis
Source: Gene Ontology annotations
Aspect: molecular function
Evidence codes: IBA biological aspect of ancestor; IEA electronic annotation

Genes annotated directly (2):
- itpk1 (inositol-tetrakisphosphate 1-kinase): enables, IEA; IBA
- XB5961849 (provisional ortholog of inositol-tetrakisphosphate 1-kinase): enables, IEA; IBA

GO term: inositol-1,3,4-trisphosphate 5-kinase activity
Catalysis of the reaction: 1D-myo-inositol 1,3,4-trisphosphate + ATP = 1D-myo-inositol 1,3,4,5-tetrakisphosphate + ADP + H+.
Identifier: GO:0052726
Synonyms: inositol 1,3,4-trisphosphate 5-kinase activity
Parent terms: is a inositol trisphosphate kinase activity
